Compound: MC2050
Species: Homo sapiens
Database: Probes & Drugs

Targets (4):
- PARP2 (poly(ADP-ribose) polymerase 2): inhibitor; biochemical pActivity 6.0; cellular pActivity 6.26
- TNKS (tankyrase): inhibitor; biochemical pActivity 6.66
- PARP1 (poly(ADP-ribose) polymerase 1): inhibitor; biochemical pActivity 7.48; cellular pActivity 8.03
- TNKS2 (tankyrase 2): inhibitor; biochemical pActivity 6.71
